Phenotype: Porokeratosis
Organism: Homo sapiens
Source: Human Phenotype Ontology gene annotations
A clonal disorder of keratinization with one or multiple atrophic patches surrounded by a clinically and histologically distinctive hyperkeratotic ridgelike border called the cornoid lamella.
Identifier: HP:0200044
Parent terms: is a Epidermal thickening

Genes with this phenotype in their diseases (8):
- ANAPC1 (anaphase promoting complex subunit 1): Rothmund-Thomson syndrome type 1 (ORPHA:221008, very rare)
- FDPS (farnesyl diphosphate synthase): porokeratosis 9, multiple types (OMIM:616631, 4/4); Disseminated superficial actinic porokeratosis (ORPHA:79152, very frequent)
- MVD (mevalonate diphosphate decarboxylase): Disseminated superficial actinic porokeratosis (ORPHA:79152, very frequent); porokeratosis 7, multiple types (OMIM:614714)
- MVK (mevalonate kinase): porokeratosis 3, disseminated superficial actinic type (OMIM:175900); Disseminated superficial actinic porokeratosis (ORPHA:79152, very frequent); Porokeratosis of Mibelli (ORPHA:735, very frequent)
- PMVK (phosphomevalonate kinase): porokeratosis 1, Mibelli type (OMIM:175800, 9/9); Porokeratosis of Mibelli (ORPHA:735, very frequent)
- RECQL4 (RecQ like helicase 4): Rothmund-Thomson syndrome type 2 (ORPHA:221016, very rare)
- RNU12 (RNA, U12 small nuclear): craniosynostosis-anal anomalies-porokeratosis syndrome (OMIM:603116, 2/5); Craniosynostosis-anal anomalies-porokeratosis syndrome (ORPHA:85199, very frequent)
- SLC17A9 (solute carrier family 17 member 9): porokeratosis 8, disseminated superficial actinic type (OMIM:616063); Disseminated superficial actinic porokeratosis (ORPHA:79152, very frequent)
